GO term: cellular response to diacyl bacterial lipopeptide
Species: Macaca mulatta
Database: Gene Ontology annotations
Description: Any process that results in a change in state or activity of a cell (in terms of movement, secretion, enzyme production, gene expression, etc.) as a result of a diacylated bacterial lipopeptide stimulus.
Identifier: GO:0071726
Synonyms: cellular response to diacylated bacterial lipoprotein
Parent terms: is a cellular response to bacterial lipopeptide; is a response to diacyl bacterial lipopeptide
Aspect: biological process
Evidence codes: IBA biological aspect of ancestor; IEA electronic annotation; ISS sequence or structural similarity

Genes annotated directly (4):
- TLR6 (toll like receptor 6): involved in, IBA
- CD36 (CD36 molecule): involved in, IEA
- CD14 (CD14 molecule): involved in, IEA
- TLR2 (toll like receptor 2): involved in, ISS
